microRNA set: complement-mediated synapse pruning (GO:0150062)
Species: Mus musculus
Database: miEAA, GO Annotations indirect mature

microRNAs (7):
mmu-miR-343 mmu-miR-3473c mmu-miR-207 mmu-miR-17-5p mmu-miR-377-3p mmu-miR-34a-5p mmu-miR-342-3p
